Gene set: PMC4222901 F2
Species: Homo sapiens
Database: Enrichr library PFOCR Pathways 2023
Study: PMC4222901
Set type: genes read from a pathway figure of a published paper
Resource: https://pfocr.wikipathways.org/

Genes (9):
- ABI1 (abl interactor 1)
- AHNAK (AHNAK nucleoprotein)
- ARF6 (ARF GTPase 6)
- CDC42 (cell division cycle 42)
- EGFR (epidermal growth factor receptor)
- EPS8 (EGFR pathway substrate 8, signaling adaptor)
- NCK1 (NCK adaptor protein 1)
- RAC1 (Rac family small GTPase 1)
- VAV2 (vav guanine nucleotide exchange factor 2)
